GO term: glutamate 5-kinase activity
Species: Canis lupus familiaris
Database: Gene Ontology annotations
Description: Catalysis of the reaction: L-glutamate + ATP = L-glutamyl 5-phosphate + ADP + H+.
Identifier: GO:0004349
Parent terms: is a phosphotransferase activity, carboxyl group as acceptor; is a amino acid kinase activity
Aspect: molecular function
Evidence codes: IEA electronic annotation

Genes annotated directly (1):
- ALDH18A1 (aldehyde dehydrogenase 18 family member A1): enables, IEA
